Organism: Mus musculus
Source: RegNetwork

Targets (202):
5330439B14Rik, 9330159F19Rik, Abl2, Actn1, Adamts19, Agbl2, Akr1c20, Ankrd52, Arhgef5, Arpc3, Arsb, B3galt2, BC030336, Bcl2, Bex1, Bex2, Bicd2, C1ql3, C2cd2l, Calcr, Camk1d, Camta2, Ccser1, Cebpzos, Cep170,
Cep63, Chmp5, Cnot2, Cntfr, Cog1, Col4a5, Commd10, Commd8, Creb1, Crisp2, Cstdc2, Cyp4f14, Ddx3x, Defb12, Dhx16, Dnmt3l, Dock1, Dusp6, Eaf1, Egr2, Emc2, Erbin, Erich1, Errfi1, Fam184a,
Fam184b, Fem1b, Fmnl2, Fxr1, Gem, Gid8, Gipc1, Gjb6, Glyctk, Golim4, Gpbp1l1, Hells, Hnrnpa3, Hnrnph2, Hnrnpr, Hpse, Htr2a, Ihh, Il19, Ipo9, Itgax, Kcnab1, Kcns2, Kdm3a, Kif26b,
Kmt2a, Kras, Laptm5, Larp6, Lbr, Ldlrad3, Lhfpl1, Lmo7, Lpgat1, Lsamp, Luc7l, Luzp1, Map2, Mapk14, Mapk6, Marchf6, Marcks, Med1, Med13l, Mex3c, Ms4a6d, Msn, Mtrr, Naa15, Naa20,
Nalcn, Nr2e1, Nr2f2, Nxph1, Otud7a, Oxct1, Pcgf2, Pcif1, Pdgfd, Pfn2, Phactr1, Phldb2, Plekha1, Pmp22, Ppfia3, Ppm1d, Ppp5c, Pramel25, Prkag2, Prr12, Pten, Pum1, Pygo1, Qdpr, Rab18,
Rad54l2, Rapgef2, Rasgef1a, Rbfox2, Rbm41, Relb, Rmnd5a, Rnf11, Rnf121, Rnf2, Rnmt, Robo2, Rock1, Rrp12, Sall2, Scin, Scly, Scn2b, Scn8a, Scyl2, Senp6, Sez6l2, Sgms1, Sh3bp2, Simc1,
Sinhcaf, Sit1, Slc12a1, Slc13a1, Slc22a29, Slc23a1, Slc30a8, Slc44a1, Slc9a6, Smarcb1, Smarcd1, Smg7, Smpdl3a, Snx25, Soat2, Spop, Srsf1, Srsf3, Stox2, Styk1, Syt1, Tank, Tardbp, Tbccd1, Tbr1,
Tceal1, Tcf12, Tcf4, Tead1, Tet3, Tfb1m, Tfdp2, Tia1, Tinag, Tmc1, Tmem167b, Tmub2, Trim37, Ube2k, Ube2z, Ubxn7, Ulk2, Usp15, Usp5, Vezt, Wrn, Yipf5, Ythdf2, Zc3h12a, Zfhx4,
Zfp248, Zfp687

Regulator: mmu-miR-202-5p
